Organism: Arabidopsis thaliana
Source: Gene Ontology annotations
Aspect: biological process
Evidence codes: IGI genetic interaction

Genes annotated directly (1):
- AT2G41705 (camphor resistance CrcB family protein): acts upstream of or within, IGI with SGD:S000005917, SGD:S000006200 PMID:28472134

GO term: fluoride transmembrane transport
The process in which fluoride is transported across a membrane.
Identifier: GO:1903424
Synonyms: fluoride membrane transport; transmembrane fluoride transport
Parent terms: is a inorganic anion transport; is a monoatomic anion transmembrane transport
Child terms with annotated genes: fluoride export across plasma membrane (1)
